Gene set: SIK1 human kinase ARCHS4 coexpression
Species: Homo sapiens
Database: Enrichr library ARCHS4 Kinases Coexp
Set type: genes whose expression correlates most with the named gene across public RNA-seq samples
Resource: http://amp.pharm.mssm.edu/archs4

Genes (299):
AADACL2, ADAM15, ADAMTS1, ADARB1, ADRB2, AKR7A2P1, ALPI, ALS2CL, ANAPC2, ANKLE2, ANXA8L1, AQP3, ARHGEF18, ARTN, ASS1, ASXL1, ATAD3B, ATF3, ATG2A, ATXN1L, AVPI1, B4GALT1, BACE2, BAG1, BCL9L,
BHLHE40, BMP2, BRD2, BRD9, BRPF1, BTBD3, BTG2, C11orf86, C1QTNF6, CA9, CASP9, CAST, CBX4, CCT5, CD55, CDK9, CDKN2A, CDYL2, CEBPB, CEBPD, CEP72, CGA, CHD3, CHMP1B, CHRNA9,
CLPTM1L, CLUH, COL25A1, COL4A4, COL7A1, CPS1, CREBZF, CRTAP, CRTC3, CSRNP1, CTC-295J13.3, CUL4A, DBP, DNHD1, DUS1L, DUSP2, DUSP5, ECEL1, EEIG2, EFNA1, EIF3B, EIF4A2, EMP2, ENTR1, EPHA2,
EPPK1, ERGIC1, ESYT2, ETS2, ETV3, EVPLL, EYA4, FASTKD4, FOLR1, FOSB, FOSL2, FREY1, FSTL3, GALNT2, GDA, GIPC3, GJB3, GLP2R, GPRC5A, HDGF, HMG20B, HNRNPL, HOXC10, HOXC11, HOXC13,
ICE1, ID1, IER5L, IFFO2, IMPA2, INCENP, INF2, INO80B, INPPL1, INTS1, IQGAP1, IRF2BP2, IRS2, ITPR3, ITPRID2, ITPRIP, ITPRIPL2, JADE2, JAG2, JOSD1, JUN, JUNB, JUND, KAZALD1, KDM2A,
KDM5C, KIFC3, KLF10, KLF11, KLF13, KLF4, KLF5, KLF6, KLF9, KPLCE, KRT17, KRT77, L1CAM, LAMA1, LAMA5, LCE1E, LCE6A, LDLR, LENG8, LIFR, LINC03040, LRFN4, LY6K, LYPD3, MAFG,
MAFK, MAN1B1, MAP3K8, MCL1, MEF2D, METRNL, MFSD12, MGRN1, MINK1, MOCOS, MOGS, MRPL42P4, MSLN, MSLNL, MST1R, MTA2, MYBBP1A, MYC, MYO19, MYO1E, NDOR1, NOL6, NOP9, NPR1, NPY4R,
NPY4R2, NR4A1, NR4A2, NR4A3, NSG1, NSUN2, NUFIP2, NUP188, NUP210, OLR1, OSBP2, OSMR, OTUD1, OTULIN, OTULINL, PC, PCNX3, PCSK9, PDE2A, PDE3A, PDE4D, PDXK, PER1, PERP, PIEZO1,
PIM3, PITPNM1, PKN3, PKP3, PLA2G4A, PLEKHA2, PLP2, PPAN-P2RY11, PPP1R15B, PPP1R26, PRRG2, PRSS21, PRSS56, PTCH2, PTGES, PTP4A1, PURB, QSOX2, RABGGTB, RASIP1, RBM15, RELT, RHOB, RHOV, RLIM,
RP11-12J10.3, RPS6KA4, RPTOR, RREB1, RTEL1-TNFRSF6B, SACK1H, SBNO2, SDHA, SEC16A, SEMA3B, SEMA3F, SERPINA12, SERPINB5, SETD1A, SETD1B, SF1, SFMBT2, SFN, SGK1, SGSM2, SKIC2, SLC12A3, SLC16A3, SLC16A6, SLC25A25,
SLC30A1, SLC38A2, SLC38A5, SLC3A2, SLC4A2, SLC7A5, SLC7A6, SMAD6, SMCR8, SMIM10, SMOC1, SPINK6, SREBF1, SRRM2, SSR4P1, SUPT6H, TAF1D, TAMALIN, TCIM, TEAD1, TEKTIP1, TENT4A, TEPSIN, TFAP2A, TFRC,
TGM7, TIPARP, TM4SF1, TMEM107, TMEM238, TMEM259, TNFAIP3, TNFSF9, TNS4, TPCN1, TRIM11, TRIM29, TRIP13, URB1, USP36, USP43, WFDC5, ZBTB42, ZBTB45P2, ZC3H12A, ZFP36, ZNF331, ZXDA, ZXDB
